Organism: Homo sapiens
Source: Rat Genome Database disease ontology annotations
Evidence codes: IEP expression pattern

Genes annotated directly (2):
- IL17F (interleukin 17F): IEP PMID:32686186
- IL25 (interleukin 25): IEP PMID:32686186

Disease: digital ulcer
This disease involves painful, necrotic wounds on fingertips or bony prominences of fingers or toes. These ulcers often occur in systemic sclerosis and can be episodic, recurrent, or chronic.
Identifier: DOID:9009419
Synonyms: DU
Parent terms: is a Ulcer
